AKAP13
Homo sapiens, miEAA, NPInter mature

microRNAs (44):
- hsa-miR-106a-3p
- hsa-miR-106b-3p
- hsa-miR-130a-3p
- hsa-miR-130b-3p
- hsa-miR-136-3p
- hsa-miR-143-3p
- hsa-miR-149-3p
- hsa-miR-16-1-3p
- hsa-miR-193b-3p
- hsa-miR-203a-3p
- hsa-miR-20b-3p
- hsa-miR-219a-1-3p
- hsa-miR-301a-3p
- hsa-miR-301b-3p
- hsa-miR-302a-3p
- hsa-miR-302b-3p
- hsa-miR-302d-3p
- hsa-miR-302e
- hsa-miR-3128
- hsa-miR-3167
- hsa-miR-34a-3p
- hsa-miR-34c-5p
- hsa-miR-3666
- hsa-miR-372-3p
- hsa-miR-373-3p
- hsa-miR-423-5p
- hsa-miR-4263
- hsa-miR-4295
- hsa-miR-449a
- hsa-miR-449b-3p
- hsa-miR-454-3p
- hsa-miR-4782-3p
- hsa-miR-519d-3p
- hsa-miR-520a-5p
- hsa-miR-520b-3p
- hsa-miR-520c-3p
- hsa-miR-520d-5p
- hsa-miR-520e-3p
- hsa-miR-526b-3p
- hsa-miR-539-5p
- hsa-miR-602
- hsa-miR-6766-3p
- hsa-miR-876-5p
- hsa-miR-93-3p
